Adult Acute Myelomonocytic Leukemia
Homo sapiens, DisGeNET, all sources

UMLS: C0279627
Class: Neoplastic Process

Score 0.1 to 0.3 (1):
- FANCB (FA complementation group B)

Score below 0.1, mostly text-mined (27):
- KMT2A (lysine methyltransferase 2A)
- RUNX1 (RUNX family transcription factor 1)
- MYH11 (myosin heavy chain 11)
- CBFB (core-binding factor subunit beta)
- ABL1 (ABL proto-oncogene 1, non-receptor tyrosine kinase)
- ALK (ALK receptor tyrosine kinase)
- ATM (ATM serine/threonine kinase)
- BCR (BCR activator of RhoGEF and GTPase)
- CSF3 (colony stimulating factor 3)
- ETS1 (ETS proto-oncogene 1, transcription factor)
- EVPL (envoplakin)
- FLNA (filamin A)
- FN1 (fibronectin 1)
- MYB (MYB proto-oncogene, transcription factor)
- NRAS (NRAS proto-oncogene, GTPase)
- PDK1 (pyruvate dehydrogenase kinase 1)
- PTPN11 (protein tyrosine phosphatase non-receptor type 11)
- RANBP2 (RAN binding protein 2)
- TFRC (transferrin receptor)
- TH (tyrosine hydroxylase)
- KAT6A (lysine acetyltransferase 6A)
- ADIPOQ (adiponectin, C1Q and collagen domain containing)
- PRG4 (proteoglycan 4)
- NCOA2 (nuclear receptor coactivator 2)
- SEPTIN9 (septin 9)
- MLLT11 (MLLT11 transcription factor 7 cofactor)
- DERL1 (derlin 1)
